MAF1 (Saccharomyces cerevisiae): relations recorded in curated interaction databases

MAF1 interacts with ART5 (IntAct) [PMID 17559233]; ATG13 (IntAct) [PMID 17559233]; BDP1 (IntAct) [PMID 16554755]; BRF1 (BioGRID) [PMID 15590667]; CCR4 (BioGRID) [PMID 29158339]; CDC25 (IntAct) [PMID 17559233]; CDH1 (IntAct) [PMID 17559233]; HLR1 (IntAct) [PMID 17559233]; LRE1 (IntAct) [PMID 17559233]; LSP1 (IntAct) [PMID 17559233]; MCM10 (IntAct) [PMID 17559233]; MHP1 (IntAct) [PMID 17559233]; MKS1 (IntAct) [PMID 17559233]; NAB2 (BioGRID) [PMID 19840948]; NPR1 (IntAct) [PMID 17559233]; PEF1 (IntAct) [PMID 17559233]; PTK1 (IntAct) [PMID 17559233]; PTK2 (IntAct) [PMID 17559233]; RAI1 (IntAct) [PMID 17559233]; RBL2 (IntAct) [PMID 17559233]; RCN2 (IntAct) [PMID 17559233]; ROD1 (IntAct) [PMID 17559233]; RPS3 (IntAct) [PMID 17559233]; SAP1 (IntAct) [PMID 17559233]; SKP1 (IntAct) [PMID 19882662].
MAF1 interacts with SLX4 (IntAct) [PMID 17559233]; SND1 (IntAct) [PMID 17559233]; SNT1 (IntAct) [PMID 17559233]; SSA1 (IntAct) [PMID 17559233, 19536198]; SSA2 (IntAct) [PMID 16429126, 17559233, 19536198]; SYT1 (IntAct) [PMID 17559233]; TPK1 (IntAct/BioGRID) [PMID 17005718, 22810236]; UTP6 (IntAct) [PMID 17559233]; XBP1 (IntAct) [PMID 17559233].